Organism: Homo sapiens
Source: miEAA, miRWalk GO mature

microRNAs (58):
- hsa-miR-186-5p
- hsa-miR-196a-5p
- hsa-miR-204-5p
- hsa-miR-328-3p
- hsa-miR-126-3p
- hsa-let-7a-5p
- hsa-miR-181b-5p
- hsa-miR-15b-5p
- hsa-miR-296-3p
- hsa-miR-122-5p
- hsa-miR-193b-3p
- hsa-miR-424-5p
- hsa-miR-149-5p
- hsa-miR-744-5p
- hsa-miR-103a-3p
- hsa-miR-10a-5p
- hsa-miR-21-5p
- hsa-miR-455-3p
- hsa-miR-18a-5p
- hsa-miR-335-5p
- hsa-miR-125b-5p
- hsa-miR-30a-5p
- hsa-miR-30c-5p
- hsa-miR-155-5p
- hsa-miR-25-3p
- hsa-miR-1-3p
- hsa-miR-98-5p
- hsa-miR-200b-3p
- hsa-miR-141-3p
- hsa-miR-133b
- hsa-miR-200c-3p
- hsa-miR-378a-3p
- hsa-let-7b-5p
- hsa-miR-16-5p
- hsa-miR-320a-3p
- hsa-miR-1180-3p
- hsa-miR-346
- hsa-miR-133a-3p
- hsa-miR-661
- hsa-miR-940
- hsa-miR-17-5p
- hsa-miR-615-3p
- hsa-miR-183-5p
- hsa-miR-148a-3p
- hsa-miR-429
- hsa-miR-200a-3p
- hsa-miR-342-3p
- hsa-miR-375-3p
- hsa-miR-26a-5p
- hsa-miR-192-5p
- hsa-miR-138-5p
- hsa-miR-215-5p
- hsa-miR-222-3p
- hsa-miR-92a-3p
- hsa-miR-877-5p
- hsa-miR-9-5p
- hsa-miR-26b-5p
- hsa-miR-124-3p

microRNA set: GO0050839 cell adhesion molecule binding
